Disease: Hyperostosis, Diffuse Idiopathic Skeletal
Species: Homo sapiens
Database: DisGeNET, all sources
UMLS: C0020498
Class: Disease or Syndrome

Score 0.1 to 0.3 (1):
- SLC29A1 (solute carrier family 29 member 1 (Augustine blood group))

Score below 0.1, mostly text-mined (8):
CD38 LSS SAT1 SFRP1 ADIPOQ DKK1 SOST COPD
